# general transcription initiation factor binding

Organism: Homo sapiens
Source: Harmonizome dataset GO Molecular Function Annotations 2025
Set type: molecular function
Association: gene-molecular function associations from curated gene annotations
Measurement: association by literature curation

Genes (34):
- AHR (aryl hydrocarbon receptor)
- AREG (amphiregulin)
- BCL10 (BCL10 immune signaling adaptor)
- BRF2 (BRF2 general transcription factor IIIB subunit)
- DR1 (down-regulator of transcription 1)
- DRAP1 (DR1 associated protein 1)
- ESR1 (estrogen receptor 1)
- FOXF2 (forkhead box F2)
- GTF2A1 (general transcription factor IIA subunit 1)
- GTF2A2 (general transcription factor IIA subunit 2)
- GTF2B (general transcription factor IIB)
- GTF2F1 (general transcription factor IIF subunit 1)
- HHEX (hematopoietically expressed homeobox)
- HSF1 (heat shock transcription factor 1)
- IGHMBP2 (immunoglobulin mu DNA binding protein 2)
- JUN (Jun proto-oncogene, AP-1 transcription factor subunit)
- NR3C1 (nuclear receptor subfamily 3 group C member 1)
- NR3C2 (nuclear receptor subfamily 3 group C member 2)
- PSMC5 (proteasome 26S subunit, ATPase 5)
- RELA (RELA proto-oncogene, NF-kB subunit)
- RUVBL1 (RuvB like AAA ATPase 1)
- RUVBL2 (RuvB like AAA ATPase 2)
- TAF1 (TATA-box binding protein associated factor 1)
- TAF11 (TATA-box binding protein associated factor 11)
- TAF12 (TATA-box binding protein associated factor 12)
- TAF13 (TATA-box binding protein associated factor 13)
- TAF1B (TATA-box binding protein associated factor, RNA polymerase I subunit B)
- TAF1L (TATA-box binding protein associated factor 1 like)
- TBP (TATA-box binding protein)
- THAP7 (THAP domain containing 7)
- THRA (thyroid hormone receptor alpha)
- TP53 (tumor protein p53)
- YEATS2 (YEATS domain containing 2)
- ZBTB43 (zinc finger and BTB domain containing 43)

Link: http://amigo.geneontology.org/amigo/term/GO:0140296
